# regulation of mitochondrion organization

Organism: Homo sapiens
Source: miEAA, miRPathDB GO Biological process mature

microRNAs (27):
hsa-miR-15a-5p, hsa-miR-223-3p, hsa-miR-200b-3p, hsa-miR-16-2-3p, hsa-miR-195-5p, hsa-miR-128-3p, hsa-miR-17-5p, hsa-miR-877-5p, hsa-miR-451a, hsa-miR-625-3p, hsa-miR-15b-5p, hsa-miR-200c-5p, hsa-miR-148a-3p, hsa-miR-193a-3p, hsa-miR-34a-5p, hsa-miR-125b-5p, hsa-miR-126-3p, hsa-miR-214-3p, hsa-miR-205-5p, hsa-miR-16-5p, hsa-miR-9-5p, hsa-miR-125a-5p, hsa-miR-27a-3p, hsa-miR-9-3p, hsa-miR-429,
hsa-miR-195-3p, hsa-miR-29a-3p
